Set: CPC-N
Species: Homo sapiens
Database: Harmonizome dataset COSMIC Cell Line Gene Mutation Profiles
Description: disease: carcinoma, small cell (Cell Line Ontology, CLO_0002602)
Set type: cell line
Association: gene-cell line associations by mutation of gene in cell line
Measurement: gene mutation by data aggregation

Genes (471):
ABAT ABCA12 ABCA2 ABCA8 ABTB2 ACADSB ACCSL ACIN1 ACOD1 ACOT2 ACOXL ACTL9 ADAMTS20 ADAMTS6 ADAMTSL2 ADCY3 ADGRV1 ADM2 AEN AFAP1 AFDN AHNAK AHNAK2 AIMP1 AJUBA
AK1 AK5 AKAP13 AKR1C2 ALDH1A1 ALMS1 ALOX12B ALPP AMPD1 ANGPTL6 ANK2 ANKRD26 ANO7 AREL1 ARHGAP10 ARHGEF11 ASH1L ASTL ATF7IP2 ATP2B3 ATXN2L AZGP1 BAZ2B BBS12 BCLAF1
BCR BEX1 BLTP3A C1QTNF7 CACNA1G CACNG3 CADPS2 CALB1 CARD11 CASKIN1 CASP8 CATSPER4 CCDC14 CCDC152 CCDC158 CCDC87 CD101 CD2BP2 CDC42BPB CDCA5 CDH12 CDH16 CDKL4 CEACAM7 CEBPE
CELF5 CELSR1 CENPE CENPT CEP162 CEP164 CEP350 CFAP36 CFAP46 CFAP74 CFHR2 CFHR4 CHD1L CHRNA6 CHST13 CHTF18 CIMAP1C CIZ1 CLLU1-AS1 CLMN CNOT1 CNTNAP4 CNTRL CORO7 CPA3
CR2 CRACD CREB3 CRIM1 CRTAC1 CRYAA CRYBB1 CSF2 CSMD2 CSRP2 CST6 CX3CL1 CYP2S1 DAPP1 DCHS2 DDX12P DDX60 DGCR8 DHX29 DLG1 DMKN DNA2 DNAH1 DNAH7 DOT1L
DPP6 DSCC1 DSG1 DSP DTNBP1 DTX4 DUSP22 DUXA DYRK2 EMILIN1 EML4 EMX2 ENPP2 EPB41L4A EPHA6 EPHB4 EPPK1 EPYC ESS2 FAM171B FANCE FASN FAT4 FBXL6 FBXO38
FCGR3B FCRL2 FGGY FKBP10 FKBP4 FLG FOLR3 FOXK2 FREM1 FRG1BP FSIP1 FXR2 GABRA6 GABRP GAL3ST4 GDF10 GJA5 GLI1 GNAS GOLGA3 GON4L GPR132 GPR155 GRIK1 GSE1
GSTA2 H3C12 HAP1 HCAR3 HELLS HELZ2 HERC2 HIPK3 HLA-A HLF HMCN1 HOPX HOXB2 HSPA4 HTR3E HTR7 HTRA4 HYDIN IBTK IFT172 IFT88 IGFALS IK IL12RB1 INCENP
INF2 IQGAP3 KATNA1 KATNAL2 KCNA5 KDM4C KIAA1549 KIAA1671 KIF16B KIF2B KIFC1 KIR2DL4 KNDC1 KNG1 KRI1 KRTAP11-1 KRTAP4-7 LIPM LMLN LONP1 LPAR4 LRP12 LRP1B LRP2 LRRC17
LRRC75A LRRC8A LSM11 LSP1 MACROD2 MAGEB2 MAP3K11 MAP3K15 MAP3K7 MAPK8IP3 MB21D2 MBD3L1 MDGA2 MDH2 MEF2C MEGF6 MGA MICAL2 MKS1 MLXIP MORC1 MROH7 MRPL2 MTCL2 MTMR11
MTRF1L MUC17 MUC21 MUC4 MYCBP2 MYH4 MYO3A MYO7A MYPN MZT2A NARS2 NAV1 NCOR2 NDUFA8 NEDD4 NLGN1 NLRC4 NLRP2 NLRP7 NME7 NRAP NRBP2 NWD2 OAS3 OPCML
OPLAH OR10G3 OR10K2 OR2L3 OR4F15 OR51B5 OR52N2 OR6K2 OSBPL5 PAMR1 PAX4 PCDHB7 PCDHGA6 PCDHGA8 PCDHGB1 PDK1 PELI3 PGAP3 PGBD5 PGR PHKB PHLPP2 PIGN PIKFYVE PIP4K2A
PIP4K2C PIWIL4 PKD1L1 PKHD1 PLAA PLD1 PLEKHG2 PLEKHJ1 POLM POLQ POLR3A PPARGC1A PPFIA4 PPP1R16A PRAMEF2 PREX1 PRMT7 PRUNE2 PTDSS2 PTGDR PTGFR PTPRD PTPRQ PUS7L PXDNL
RAB11FIP4 RAB20 RAD51AP1 RAD51AP2 RAD51B RANBP2 RANBP3 RAPGEF4 RASSF2 RB1 RBM14 RBM28 RELN RET RORB RPS10 RPS19 RPS19BP1 RPTN RSL24D1 RTP3 S1PR3 SCRN2 SCUBE1 SERPINF2
SGCG SH2D3C SH3GL2 SIGLEC1 SIGLEC6 SLC1A1 SLC22A17 SLC22A3 SLC25A48 SLC30A10 SLC30A8 SLC4A1 SLC4A10 SLC6A12 SLC8A3 SLC9A8 SLK SLU7 SMAP1 SNRPN SPACA4 SPAG8 SPTBN5 SPZ1 SRBD1
SREBF2 SRGAP1 STARD5 STAT5B STK32C STRIP1 SULT1A1 SV2C SVIL SYAP1 SYNDIG1 TAF2 TANC2 TBC1D10A TBC1D14 TBX3 TCHH TCIRG1 TEAD3 TECPR2 TEKT4 TESPA1 TET2 TFEB THG1L
TIAM2 TLE4 TLR5 TM2D1 TMCO6 TMEFF2 TMEM132D TMEM45B TNN TNS3 TOLLIP TOMM40 TP53 TPO TRIM28 TRIM8 TRPM2 TRRAP TTC23 TTN TUBA1B TYR TYRP1 TYW2 UBE2O
UBE4B UGGT2 UNC5D USH2A USHBP1 USO1 USP35 USPL1 UTP18 UTRN VIL1 VSIG4 VWA5A VWA5B1 VWDE WASF3 WDR25 WDR87 WNT9B XDH ZBTB20 ZBTB47 ZCCHC4 ZDHHC15 ZFC3H1
ZFHX4 ZFYVE26 ZNF200 ZNF227 ZNF236 ZNF257 ZNF28 ZNF318 ZNF417 ZNF577 ZNF605 ZNF625 ZNF626 ZNF638 ZNF658 ZNF688 ZNF708 ZNF736 ZNF791 ZNF99 ZSCAN10
